Organism: Homo sapiens
Source: miEAA, HMDD precursor

microRNAs (8):
- hsa-mir-155
- hsa-mir-148b
- hsa-mir-29a
- hsa-mir-320a
- hsa-mir-21
- hsa-mir-100
- hsa-mir-146a
- hsa-mir-877

microRNA set: IgA Nephropathy
